Set: GOCC_TRANSCRIPTION_REPRESSOR_COMPLEX
Species: Mus musculus
Database: MSigDB 2026.2.Mm, GO cellular component
Description: transcription repressor complex
Exact source: GO:0017053

Members (93):
- Pou5f1 (POU domain, class 5, transcription factor 1)
- Lin9 (lin-9 DREAM MuvB core complex component)
- Ywhab (tyrosine 3-monooxygenase/tryptophan 5-monooxygenase activation protein, beta polypeptide)
- Men1 (multiple endocrine neoplasia 1)
- Hoxc9 (homeobox C9)
- Hmgb1 (high mobility group box 1)
- Sdr16c5 (short chain dehydrogenase/reductase family 16C, member 5)
- Rest (RE1-silencing transcription factor)
- Sin3a (SIN3 transcription regulator family member A)
- Jun (Jun proto-oncogene, AP-1 transcription factor subunit)
- Ctbp2 (C-terminal binding protein 2)
- Gli3 (GLI-Kruppel family member GLI3)
- Gmnn (geminin)
- Rcor1 (REST corepressor 1)
- Tbx18 (T-box18)
- Spen (spen family transcription repressor)
- Akirin2 (akirin 2)
- Ski (ski proto-oncogene)
- Gfi1 (growth factor independent 1 transcription repressor)
- Insm1 (insulinoma-associated 1)
- Arid4a (AT-rich interaction domain 4A)
- Tbl1xr1 (Tbl1x/y related 1)
- Hey2 (hairy/enhancer-of-split related with YRPW motif 2)
- Lin37 (lin-37 DREAM MuvB core complex component)
- Hdac5 (histone deacetylase 5)
- Hdac3 (histone deacetylase 3)
- Mxi1 (MAX interactor 1, dimerization protein)
- C1d (C1D nuclear receptor co-repressor)
- Hdgf (heparin binding growth factor)
- Ddx20 (DEAD box helicase 20)
- Phf12 (PHD finger protein 12)
- Relb (Relb proto-oncogene, NFKB subunit)
- Tbx15 (T-box 15)
- Etv3 (ets variant 3)
- Ctnnbip1 (catenin beta interacting protein 1)
- Mnt (max binding protein)
- Hdac2 (histone deacetylase 2)
- E2f6 (E2F transcription factor 6)
- Rcor3 (REST corepressor 3)
- Drap1 (DR1 associated protein 1)
- Ccnd1 (cyclin D1)
- Zfpm1 (zinc finger protein, multitype 1)
- N4bp2l2 (NEDD4 binding protein 2-like 2)
- Zbtb16 (zinc finger and BTB domain containing 16)
- Prdm16 (PR domain containing 16)
- Cdx2 (caudal type homeobox 2)
- Ar (androgen receptor)
- Hdac4 (histone deacetylase 4)
- Mier1 (MEIR1 treanscription regulator)
- Mxd1 (MAX dimerization protein 1)
- Ctbp1 (C-terminal binding protein 1)
- Rbbp8 (retinoblastoma binding protein 8, endonuclease)
- Cbx5 (chromobox 5)
- Gata1 (GATA binding protein 1)
- Trp53 (transformation related protein 53)
- Lin54 (lin-54 DREAM MuvB core complex component)
- Mdm2 (MDM2 proto-oncogene)
- Max (Max protein)
- Tbx22 (T-box 22)
- Mga (MAX gene associated)
- Per2 (period circadian clock 2)
- Ncor2 (nuclear receptor co-repressor 2)
- Cry2 (cryptochrome circadian regulator 2)
- Foxo3 (forkhead box O3)
- Myc (Myc proto-oncogene, bHLH transcription factor)
- Tbl1x (transducin beta like 1 X-linked)
- Tfdp1 (transcription factor Dp 1)
- Lin52 (lin-52 DREAM MuvB core complex component)
- Insm2 (insulinoma-associated 2)
- Bin1 (bridging integrator 1)
- Sp1 (trans-acting transcription factor 1)
- H1f0 (H1.0 linker histone)
- Rbpj (recombination signal binding protein for immunoglobulin kappa J region)
- Sp3 (trans-acting transcription factor 3)
- Ncor1 (nuclear receptor co-repressor 1)
- Elane (elastase, neutrophil expressed)
- Runx1t1 (RUNX1 translocation partner 1)
- Ctnnb1 (catenin beta 1)
- Gps2 (G protein pathway suppressor 2)
- Smad3 (SMAD family member 3)
- Jund (jun D proto-oncogene, AP-1 transcription factor subunit)
- Coro2a (coronin, actin binding protein 2A)
- Prdm10 (PR domain containing 10)
- Nr0b2 (nuclear receptor subfamily 0, group B, member 2)
- Hdac1 (histone deacetylase 1)
- Mdm4 (MDM4 regulator of p53)
- Jazf1 (JAZF zinc finger 1)
- Kdm1a (lysine (K)-specific demethylase 1A)
- Dr1 (down-regulator of transcription 1)
- Nr5a2 (nuclear receptor subfamily 5, group A, member 2)
- Pasd1 (PAS domain containing repressor 1)
- Depdc1a (DEP domain containing 1a)
- Bhlhe41 (basic helix-loop-helix family, member e41)
